Organism: Caenorhabditis elegans
Source: WormEnrichr library GO Molecular Function GeneRIF
Set type: genes linked to the term through PubMed papers that mention both

Genes (21):
- abce-1 (ABC transporter, class E)
- ced-3 (Cell death protein 3 subunit p17)
- ced-4 (Cell death protein 4)
- ced-9 (Apoptosis regulator ced-9)
- cep-1 (Transcription factor cep-1)
- dao-5 (Nucleolar protein dao-5)
- eif-6 (Eukaryotic translation initiation factor 6)
- fib-1 (rRNA 2'-O-methyltransferase fibrillarin)
- gld-1 (Female germline-specific tumor suppressor gld-1)
- ife-3 (Eukaryotic translation initiation factor 4E-3)
- ife-4 (Eukaryotic translation initiation factor 4E-4)
- ifg-1 (MIF4G domain-containing protein)
- let-7 (ncRNA)
- lin-35 (Retinoblastoma-like protein homolog lin-35)
- lin-41 (Protein lin-41)
- ncl-1 (B box-type domain-containing protein;B-box type zinc finger protein ncl-1;RING-type E3 ubiquitin transferase)
- pal-1 (Homeobox protein pal-1)
- rack-1 (Small ribosomal subunit protein RACK1)
- rbd-1 (RRM domain-containing protein)
- skn-1 (BZIP domain-containing protein;Protein skinhead-1)
- wdr-46 (WD repeat-containing protein 46)

Gene set: ribosome binding (GO:0043022)
